Organism: Homo sapiens
Source: Enrichr library Rare Diseases AutoRIF Gene Lists
Set type: genes associated with a disease
Resource: https://amp.pharm.mssm.edu/geneshot/

Genes (100):
- POR (cytochrome p450 oxidoreductase)
- CLEC4M (C-type lectin domain family 4 member M)
- NEDD4 (NEDD4 E3 ubiquitin protein ligase)
- SARS1 (seryl-tRNA synthetase 1)
- AFP (alpha fetoprotein)
- REN (renin)
- TYRO3 (TYRO3 protein tyrosine kinase)
- TNF (tumor necrosis factor)
- ISG15 (ISG15 ubiquitin like modifier)
- BCL2 (BCL2 apoptosis regulator)
- PIP (prolactin induced protein)
- AHR (aryl hydrocarbon receptor)
- POLE (DNA polymerase epsilon, catalytic subunit)
- HAVCR1 (hepatitis A virus cellular receptor 1)
- CD86 (CD86 molecule)
- TSG101 (tumor susceptibility 101)
- GP2 (glycoprotein 2)
- TYR (tyrosinase)
- LAMP1 (lysosome associated membrane protein 1)
- CTSL (cathepsin L)
- IRF3 (interferon regulatory factor 3)
- GAN (gigaxonin)
- AXL (AXL receptor tyrosine kinase)
- SP4 (Sp4 transcription factor)
- NPC2 (NPC intracellular cholesterol transporter 2)
- IDS (iduronate 2-sulfatase)
- GALE (UDP-galactose-4-epimerase)
- KPNA5 (karyopherin subunit alpha 5)
- MSC (musculin)
- KY (kyphoscoliosis peptidase)
- CD4 (CD4 molecule)
- RHO (rhodopsin)
- ANG (angiogenin)
- CD40 (CD40 molecule)
- MALL (mal, T cell differentiation protein like)
- C2 (complement C2)
- KIT (KIT proto-oncogene, receptor tyrosine kinase)
- RIGI (RNA sensor RIG-I)
- MARS1 (methionyl-tRNA synthetase 1)
- ADO (2-aminoethanethiol dioxygenase)
- NPC1 (NPC intracellular cholesterol transporter 1)
- IL10 (interleukin 10)
- TPCN1 (two pore segment channel 1)
- PDF (peptide deformylase, mitochondrial)
- HLA-B (major histocompatibility complex, class I, B)
- APC (APC regulator of Wnt signaling pathway)
- FRY (FRY microtubule binding protein)
- NPS (neuropeptide S)
- MAVS (mitochondrial antiviral signaling protein)
- FAS (Fas cell surface death receptor)
- CCL4 (C-C motif chemokine ligand 4)
- HLA-A (major histocompatibility complex, class I, A)
- CCL2 (C-C motif chemokine ligand 2)
- FAU (FAU ubiquitin like and ribosomal protein S30 fusion)
- IFNAR1 (interferon alpha and beta receptor subunit 1)
- MVD (mevalonate diphosphate decarboxylase)
- STAR (steroidogenic acute regulatory protein)
- STAT2 (signal transducer and activator of transcription 2)
- PRKRA (protein activator of interferon induced protein kinase EIF2AK2)
- BAD (BCL2 associated agonist of cell death)
- COIL (coilin)
- ICAM3 (intercellular adhesion molecule 3)
- JAK1 (Janus kinase 1)
- TPCN2 (two pore segment channel 2)
- FURIN (furin, paired basic amino acid cleaving enzyme)
- TLR4 (toll like receptor 4)
- BST2 (bone marrow stromal cell antigen 2)
- CAPS (calcyphosine)
- CD28 (CD28 molecule)
- TAT (tyrosine aminotransferase)
- FAIM (Fas apoptotic inhibitory molecule)
- GPI (glucose-6-phosphate isomerase)
- EHF (ETS homologous factor)
- TF (transferrin)
- APP (amyloid beta precursor protein)
- CD63 (CD63 molecule)
- SRL (sarcalumenin)
- MIP (major intrinsic protein of lens fiber)
- ADM (adrenomedullin)
- RAN (RAN, member RAS oncogene family)
- STRADA (STE20 related adaptor alpha)
- UBC (ubiquitin C)
- CD80 (CD80 molecule)
- HP (haptoglobin)
- SRI (sorcin)
- STAT1 (signal transducer and activator of transcription 1)
- CHAD (chondroadherin)
- SELL (selectin L)
- MAL (mal, T cell differentiation protein (MAL blood group))
- NSF (N-ethylmaleimide sensitive factor, vesicle fusing ATPase)
- HMOX1 (heme oxygenase 1)
- FASLG (Fas ligand)
- SMS (spermine synthase)
- APCS (amyloid P component, serum)
- MAK (male germ cell associated kinase)
- PREP (prolyl endopeptidase)
- MARCO (macrophage receptor with collagenous structure)
- CCL3 (C-C motif chemokine ligand 3)
- CTSB (cathepsin B)
- IRF7 (interferon regulatory factor 7)

Gene set: Ebola virus disease
